Organism: Mus musculus
Source: Mouse Genome Informatics, Mammalian Phenotype annotations of single-gene genotypes

Genes whose perturbation gives this phenotype (2):
- Prdm1 (PR domain containing 1, with ZNF domain): Prdm1<tm1Rob>/Prdm1<tm1Rob> PMID:15750184; Prdm1<tm2Rob>/Prdm1<tm2Rob> PMID:15750184; Prdm1<tm1.1Clme>/Prdm1<tm1.1Clme> PMID:15750184; 1 more
- Rspo2 (R-spondin 2): Rspo2<tm1Nuv>/Rspo2<tm1Nuv> PMID:21237142

Phenotype: abnormal pharyngeal arch mesenchyme morphology
any structural anomaly in the primordial embryonic connective tissue associated with the branchial arches, consisting of mesenchymal cells supported in interlaminar jelly, that derive mostly from the mesoderm and contribute to facial and cranial nerve-associated structures
Identifier: MP:0011262
Synonyms: abnormal branchial arch mesenchyme morphology
Parent terms: is a abnormal pharyngeal arch morphology; is a abnormal head mesenchyme morphology
